GO term: glucose-6-phosphate transport
Species: Canis lupus familiaris
Database: Gene Ontology annotations
Description: The directed movement of glucose-6-phosphate into, out of or within a cell, or between cells, by means of some agent such as a transporter or pore. Glucose-6-phosphate is a monophosphorylated derivative of glucose with the phosphate group attached to C-6.
Identifier: GO:0015760
Parent terms: is a hexose phosphate transport
Aspect: biological process
Evidence codes: IBA biological aspect of ancestor; IEA electronic annotation

Genes annotated directly (3):
- SLC37A4 (solute carrier family 37 member 4): involved in, IEA
- SLC37A2 (solute carrier family 37 member 2): involved in, IBA; IEA
- SLC37A1 (solute carrier family 37 member 1): involved in, IEA
